Organism: Homo sapiens
Source: ChEA3 tissue library, innate immunity
Content: genes co-expressed with the factor in samples of this tissue

Co-expressed genes (300):
ABCC8, AC087392.1, RP11-388E23.3, DDI1, AC019185.3, KRTAP13-6P, RP11-87N24.1, DUX4L33, RPS3AP32, IQCF5, BX072566.1, ATP5MC1P5, RPL23AP30, REXO1L2P, RPL31P9, RP11-347C12.8, OR2Y1, RP11-609L3.2, RPL5P4, COX6CP6, CTB-167G5.3, CTC-224D3.1, SNRPEP3, CENPUP2, IL5,
RPL30P15, CKMT2, RP11-109N23.5, BNIP3P5, PHKA1P1, RPL7AP60, RP11-132A1.6, RP11-1348G14.7, RBPMSLP, RP11-213G2.5, PSG4, RP11-767L7.1, RPS3AP54, RP11-46I8.1, RP11-178C3.6, RP11-481E4.1, LHCGR, RPL10AP1, AC009517.2, FBXW9, VDAC2P3, SLC25A5P7, MTND2P23, RP11-700F16.2, ABC14-864958H18.2,
HINT1P1, COL6A4P1, IFIT6P, RP11-553E24.1, ERICH6B, RPL23AP18, AC073476.1, CCNB3, KYAT1, TBX19, CLEC20A, RPL7P34, ZNF2, RPL21P66, RP11-10G12.2, CPN1, POLR3DP1, UBE2D3P1, RP11-62J1.3, GNMT, RPLP1P11, AC004985.12, RP11-412B14.2, RP11-555H23.1, HNRNPA1P51,
EEF1GP8, AC007016.3, BTF3P9, PTGDR2, H1-7, PSG6, RP1-7G5.5, PARS2, NPM1P4, RPS24P13, YES1P1, RPL7P42, CHTF8P1, MYL6P3, RPL7P60, RP1-130H16.18, RSPO1, RPS7P12, RP11-77G22.2, RP11-191A15.1, ZKSCAN4, RP11-810O3.2, DIS3L2, SPDYE8, ALLC,
KRT8P24, GPR21, GABRB1, RPL35P9, RP5-875O13.6, RP11-63K6.1, GFOD2, FTLP6, RNF113B, CELA2A, HSPA8P15, GABRR1, FTOP1, CSGALNACT1, NDST4, RP11-228M15.1, RTN4RL1, ETV2, LINC03124, RP13-39P12.2, PAICSP1, GSTA9P, RPS3AP33, RPL21P122, FAM197Y7,
TAT, TPM3P4, RPL23AP55, WSCD2, NIPSNAP3B, RPS11P5, CTD-2651B20.4, MESP2, CAMK2G, ASB14, CLDN10, RP11-430L17.1, TMEM239, RP11-378G13.2, NPAP1P3, AC090945.1, AKR1B10, AC027612.3, ZNF836, KRABD2, AC005517.3, RP11-690G19.4, TEKT3, HNRNPA1P44, RP11-219G10.1,
RP11-531F16.3, MTCO1P18, GPR146, CTD-2651B20.5, AP001052.1, AC005534.6, ADCK1, TTC27, C1orf210, DUTP6, SLC23A1, RP11-568J23.1, ZBTB39, RPL23AP25, CSTF2, HNRNPA1P9, EIF3LP2, SLC5A9, FRMPD3, TMEM14EP, HSPD1P6, FBXO42, TCAF1P1, DUX4L31, RP3-399J4.4,
PRR3, ZNF630, RP11-112N19.2, RP1-308E4.1, RP11-475E11.9, HRC, SMURF2P1, UGT1A7, TERB1, RPEL1, DGKA, AC004158.1, SULT1A2, RP11-597G23.1, ZNF813, RP1-96H9.5, TBX1, CLLU1, NME6, RPS6P20, AKR1B10P2, ULK4P1, DNM3, AP5S1, ERMARD,
EIF4A1P11, ARL4D, RP3-370M22.8, IP6K2, TAF1A, CH17-64J14.4, RPS6P25, PARP3, DNAH9, TLE2, HMGB1P10, CATSPERH, RP11-809N8.5, RPL27AP, ZNF969P, ARPC3P5, AL049794.1, AKR1E2, INCA1, DOLPP1, LINC00674, RP11-638I2.10, RD3, INSC, TYW2,
TEDDM1, POU5F2, ZNF69, ZNF785, ODCP, CUTC, NPM1P34, SIMC1, BHMT2, RP11-177B4.1, IGHVII-44-3, SNRPGP18, RP11-472I20.5, RP11-327P2.7, RPS10P28, USP26, FAM163A, NPIPB9, YWHAQP6, AC005281.1, CTD-3145H4.1, SUSD3, ZFP37, RP11-104G3.7, MESP1,
ZNF75D, KLK7, RPL29P25, L1TD1, TMEM80, RPL35AP32, RP11-927P21.5, STAMBP, ZNF764, ZNF649, NRDE2, SERINC4, SPATA3, FGF22, ITPRID1, PABPC1P1, GOLPH3L, ANKRD20A7P, ZNF226, CTC-287O8.1, SUSD5, ZNF85, POLR2J2, ULK4P2, RP11-57C19.2,
CFL1P4, DUX4L45, HMBOX1, IL16, PCCA, RP11-342M3.2, UPRT, RPL13P2, LRRC57, AC074338.4, ZNF807P, SYNE4, FBXL4, HSFY1, YBX1P10, RP11-889L3.1, CTD-3233P19.8, RP11-645C24.6, EVX2, RP11-98D18.7, H1-9P, RP11-60E8.3, DEFB135, ACTG1P22, RP11-147L13.7

Transcription factor: ZNF781 (zinc finger protein 781 (pseudogene))
